TG(18:3(9Z,12Z,15Z)/18:0/18:4(6Z,9Z,12Z,15Z))
Homo sapiens, Harmonizome dataset HMDB Metabolites of Enzymes

Link: http://www.hmdb.ca/metabolites/HMDB55170
Set type: metabolite
Association: protein-metabolite associations by manual literature curation
Measurement: association by literature curation

Genes (34):
- APOA4 (apolipoprotein A4)
- LIPG (lipase G, endothelial type)
- LPL (lipoprotein lipase)
- CES1 (carboxylesterase 1)
- PLB1 (phospholipase B1)
- PNPLA4 (patatin like domain 4, phospholipase and triacylglycerol lipase)
- APOA1 (apolipoprotein A1)
- LIPE (lipase E, hormone sensitive type)
- P4HB (prolyl 4-hydroxylase subunit beta)
- DGAT1 (diacylglycerol O-acyltransferase 1)
- CD36 (CD36 molecule (CD36 blood group))
- PNLIP (pancreatic lipase)
- CPT2 (carnitine palmitoyltransferase 2)
- SLC27A1 (solute carrier family 27 member 1)
- APOA5 (apolipoprotein A5)
- CEL (carboxyl ester lipase)
- LIPC (lipase C, hepatic type)
- PNLIPRP2 (pancreatic lipase related protein 2 (gene/pseudogene))
- CETP (cholesteryl ester transfer protein)
- MOGAT1 (monoacylglycerol O-acyltransferase 1)
- CPT1B (carnitine palmitoyltransferase 1B)
- LIPF (lipase F, gastric type)
- APOE (apolipoprotein E)
- APOC3 (apolipoprotein C3)
- DGAT2 (diacylglycerol O-acyltransferase 2)
- APOB (apolipoprotein B)
- MOGAT2 (monoacylglycerol O-acyltransferase 2)
- MOGAT3 (monoacylglycerol O-acyltransferase 3)
- LIPA (lipase A, lysosomal acid type)
- PNPLA3 (patatin like domain 3, 1-acylglycerol-3-phosphate O-acyltransferase)
- CPT1A (carnitine palmitoyltransferase 1A)
- PNLIPRP1 (pancreatic lipase related protein 1)
- MTTP (microsomal triglyceride transfer protein)
- MGLL (monoglyceride lipase)
